TRAPPIII protein complex
Schizosaccharomyces pombe, Gene Ontology annotations

A complex that functions in anterograde transport at the Golgi and also regulates autophagy. In yeast it includes at least the following subunits: Bet3 (as homodimer), Bet5, Trs20, Trs23, Trs31, Trs33, Trs85. TRAPPIII may include further, as yet undescribed, proteins.

Identifier: GO:1990072
Parent terms: is a TRAPP complex; part of Golgi apparatus
Aspect: cellular component
Evidence codes: IBA biological aspect of ancestor; ISO sequence orthology

Genes annotated directly (4):
- trs8502 (TRAPP III complex subunit Trs8502): part of, IBA
- trs31 (TRAPP complex subunit Trs31): part of, IBA
- trs8501 (TRAPP complex subunit Trs85): part of, IBA
- bet5 (TRAPP complex subunit Bet5): part of, ISO; IBA

Genes annotated directly: part of, ISO (4):
- bet3 (TRAPP complex subunit Bet3)
- trs33 (TRAPP complex subunit Trs33)
- trs20 (TRAPP complex subunit Trs20)
- trs23 (TRAPP complex subunit Trs23)
